microRNA set: regulation of long-chain fatty acid import into cell (GO:0140212)
Species: Homo sapiens
Database: miEAA, GO Annotations indirect mature

microRNAs (8):
- hsa-miR-1208
- hsa-miR-140-3p
- hsa-miR-155-5p
- hsa-miR-4423-3p
- hsa-miR-181a-2-3p
- hsa-miR-193b-3p
- hsa-miR-6509-3p
- hsa-miR-5092
